Organism: Homo sapiens
Source: Probes & Drugs

Targets (8):
- ALDH1A1 (aldehyde dehydrogenase 1 family member A1): biochemical pActivity 4.4
- FBXO3 (F-box protein 3): biochemical pActivity 4.88
- FFP: biochemical pActivity 5.3
- HBB (hemoglobin subunit beta): biochemical pActivity 5.5
- KDM4E (lysine demethylase 4E): biochemical pActivity 4.4
- LMNA (lamin A/C): biochemical pActivity 6.82
- PPO2: biochemical pActivity 5.1
- TP53 (tumor protein p53): biochemical pActivity 4.85

Compound: THIOINOSINE
